GO term: regulation of telomere maintenance
Species: Danio rerio
Database: Gene Ontology annotations
Description: Any process that modulates the frequency, rate or extent of a process that affects and monitors the activity of telomeric proteins and the length of telomeric DNA.
Identifier: GO:0032204
Parent terms: is a regulation of chromosome organization; is a regulation of DNA metabolic process
Regulates: regulates telomere maintenance
Child terms with annotated genes: negative regulation of telomere maintenance (2); positive regulation of telomere maintenance (3); regulation of telomere maintenance via recombination (1); regulation of telomere capping (1); regulation of telomere maintenance via telomere lengthening (5); regulation of t-circle formation (1); regulation of telomeric loop disassembly (1)
Aspect: biological process
Evidence codes: IBA biological aspect of ancestor; IMP mutant phenotype

Genes annotated directly (4):
- mre11a (MRE11 homolog A, double strand break repair nuclease): acts upstream of or within, IMP PMID:34559557
- ufl1 (UFM1-specific ligase 1): acts upstream of or within, IMP PMID:34559557
- ufm1 (ubiquitin-fold modifier 1): acts upstream of or within, IMP PMID:34559557
- ylpm1 (YLP motif containing 1): involved in, IBA

Further genes annotated to more specific terms (8):
acd, atm, rtel1, slx4, terf2, tinf2, tnksb, zgc:113263
